Organism: Homo sapiens
Source: Harmonizome dataset HMDB Metabolites of Enzymes
Set type: metabolite
Association: protein-metabolite associations by manual literature curation
Measurement: association by literature curation

Genes (34):
- APOA1 (apolipoprotein A1)
- APOA4 (apolipoprotein A4)
- APOA5 (apolipoprotein A5)
- APOB (apolipoprotein B)
- APOC3 (apolipoprotein C3)
- APOE (apolipoprotein E)
- CD36 (CD36 molecule (CD36 blood group))
- CEL (carboxyl ester lipase)
- CES1 (carboxylesterase 1)
- CETP (cholesteryl ester transfer protein)
- CPT1A (carnitine palmitoyltransferase 1A)
- CPT1B (carnitine palmitoyltransferase 1B)
- CPT2 (carnitine palmitoyltransferase 2)
- DGAT1 (diacylglycerol O-acyltransferase 1)
- DGAT2 (diacylglycerol O-acyltransferase 2)
- LIPA (lipase A, lysosomal acid type)
- LIPC (lipase C, hepatic type)
- LIPE (lipase E, hormone sensitive type)
- LIPF (lipase F, gastric type)
- LIPG (lipase G, endothelial type)
- LPL (lipoprotein lipase)
- MGLL (monoglyceride lipase)
- MOGAT1 (monoacylglycerol O-acyltransferase 1)
- MOGAT2 (monoacylglycerol O-acyltransferase 2)
- MOGAT3 (monoacylglycerol O-acyltransferase 3)
- MTTP (microsomal triglyceride transfer protein)
- P4HB (prolyl 4-hydroxylase subunit beta)
- PLB1 (phospholipase B1)
- PNLIP (pancreatic lipase)
- PNLIPRP1 (pancreatic lipase related protein 1)
- PNLIPRP2 (pancreatic lipase related protein 2 (gene/pseudogene))
- PNPLA3 (patatin like domain 3, 1-acylglycerol-3-phosphate O-acyltransferase)
- PNPLA4 (patatin like domain 4, phospholipase and triacylglycerol lipase)
- SLC27A1 (solute carrier family 27 member 1)

Gene list: TG(24:0/20:5(5Z,8Z,11Z,14Z,17Z)/22:6(4Z,7Z,10Z,13Z,16Z,19Z))
Link: http://www.hmdb.ca/metabolites/HMDB47651
